# endocardial cushion fusion (GO:0003274)

Organism: Mus musculus
Source: miEAA, GO Annotations indirect mature

microRNAs (34):
mmu-miR-1192 mmu-miR-1194 mmu-miR-1195 mmu-miR-141-3p mmu-miR-145a-5p mmu-miR-1928 mmu-miR-196a-5p mmu-miR-196b-5p mmu-miR-199a-5p mmu-miR-200a-3p mmu-miR-201-5p mmu-miR-2136 mmu-miR-221-3p mmu-miR-222-3p mmu-miR-23a-3p mmu-miR-23b-3p mmu-miR-298-5p mmu-miR-301b-3p mmu-miR-3089-5p mmu-miR-31-5p mmu-miR-324-3p mmu-miR-335-3p mmu-miR-340-5p mmu-miR-376c-3p mmu-miR-425-5p
mmu-miR-466d-5p mmu-miR-466i-5p mmu-miR-466k mmu-miR-466l-5p mmu-miR-495-3p mmu-miR-665-3p mmu-miR-709 mmu-miR-804 mmu-miR-9-5p
